Disease: autosomal recessive nonsyndromic deafness 35
Species: Mus musculus
Database: Alliance of Genome Resources disease annotations
Description: An autosomal recessive nonsyndromic deafness that is characterized severe to profound hearing loss and has material basis in mutation in the ESRRB gene on chromosome 14q24.
Identifier: DOID:0110493
Synonyms: autosomal recessive deafness 35; AUTOSOMAL RECESSIVE NONSYNDROMIC HEARING LOSS 35; DFNB35; ESRRB-RELATED CONDITION; ESRRB-RELATED DISORDERS
Parent terms: is a autosomal recessive nonsyndromic deafness
Evidence codes: IEA electronic annotation

Associated genes (1):
- Esrrb (estrogen related receptor, beta): implicated via orthology, IEA based on ESRRB (Hsa)
